Compound: ML314 Analog
Species: Homo sapiens
Database: Probes & Drugs

Targets (14):
- ALDH1A1 (aldehyde dehydrogenase 1 family member A1): biochemical pActivity 4.4
- AMPC: biochemical pActivity 4.0
- FFP: biochemical pActivity 4.6
- HPGD (15-hydroxyprostaglandin dehydrogenase): biochemical pActivity 4.4
- HSD17B10 (hydroxysteroid 17-beta dehydrogenase 10): biochemical pActivity 4.45
- KDM4E (lysine demethylase 4E): biochemical pActivity 4.45
- KMT2A (lysine methyltransferase 2A): biochemical pActivity 4.65
- LMNA (lamin A/C): biochemical pActivity 5.2
- MAPK1 (mitogen-activated protein kinase 1): biochemical pActivity 4.5
- MAPT (microtubule associated protein tau): biochemical pActivity 4.8
- MEN1 (menin 1): biochemical pActivity 4.65
- RORC (RAR related orphan receptor C): biochemical pActivity 4.7
- TP53 (tumor protein p53): biochemical pActivity 4.5
- TSHR (thyroid stimulating hormone receptor): biochemical pActivity 4.6
